# small-subunit processome

Organism: Candida tropicalis MYA-3404
Source: Gene Ontology annotations
Aspect: cellular component
Evidence codes: IEA electronic annotation

A large ribonucleoprotein complex that is an early preribosomal complex. In S. cerevisiae, it has a size of 80S and consists of the 35S pre-rRNA, early-associating ribosomal proteins most of which are part of the small ribosomal subunit, the U3 snoRNA and associated proteins.

Genes annotated directly: part of, IEA (21):
BUD21, CTRG_00764, CTRG_05878, DIP2, NAN1, NOP1, NOP5, PWP2, RPL16A, RPL27A, RPL3, RRP9, SIK1, UTP13, UTP15, UTP18, UTP21, UTP4, UTP5, UTP8, UTP9

Identifier: GO:0032040
Synonyms: small subunit processome; SSU processome
Parent terms: is a preribosome; is a nuclear protein-containing complex; part of nucleolus
